Achromatopsia incomplete X-linked
Homo sapiens, Enrichr library Rare Diseases AutoRIF ARCHS4 Predictions

Set type: genes associated with a disease
Resource: https://amp.pharm.mssm.edu/geneshot/

Genes (200):
ABC7-42404400C24.1, ABCA6, ABCA9, AC008072.1, AC156455.2, ACKR2, ACOT11, ADAM32, ADAMTSL3, ADGRD2, AKR1B15, AL023806.1, AP002962.1, AP006285.1, AP006285.2, AP4S1, ASB3, ASPA, ATP10B, BCAS4, BEST1, C12orf76, C2orf81, C2orf92, CA5A,
CARD14, CATSPER2, CATSPERB, CATSPERG, CCDC122, CCDC125, CCDC169, CCDC27, CCDC30, CDKL5, CFAP69, CFAP92, CFAP97D1, CHST12, CLLU1, CLN5, CNR2, CRPPA, CTC-281F24.3, CTD-2554C21.2, CYB5R5, CYP46A1, CYP4F11, DRC8, DYNAP,
EFCAB12, EFCAB3, EFCAB5, EFCAB6, EPB41L4A, EPPIN, EYS, FAM153CP, FAM221A, FAM228B, FAM47E, FBXO15, FBXO27, FBXO48, FGF13, FOXL2NB, FRK, GABPB2, GALR1, GHR, GLIPR1L2, GNRHR2, GPLD1, GSG1, GSTO2,
GTF2IP7, HAP1, HCAR1, HELB, HTN1, HYKK, IGFL4, INO80C, INSL6, INTU, IQCF3, IZUMO2, KCNE4, KCNMB1, KCNV1, KIAA2012, KIR3DX1, LDHAL6CP, LHFPL5, LINC02898, MCF2L2, MORN3, MPV17L, MRNIP, MTRFR,
MYCBPAP, MYLK3, NPFFR1, NXNL2, OLA1P3, OPRD1, OR11A1, P2RX5-TAX1BP3, PCDHA4, PCDHB1, PCDHGA8, PDE6A, PDZD7, PKD1L2, PLA2G4C, PLIN5, POLN, POTEC, POU5F2, PPP5D1P, RAD51D, RDH16, RGR, RGSL1, RILPL1,
RP1-76C18.1, RP11-10O17.1, RP11-153M7.3, RP11-15G8.1, RP11-169L17.3, RP11-307A17.2, RP11-455G16.1, RP11-484L7.2, RP11-536C10.3, RP11-749H20.3, RP11-74M13.4, RP1L1, RP5-1000K24.2, RPAP2, RPS6KA5, RPS6KL1, SAG, SCAND2P, SCART1, SCLY, SEC14L6, SFXN2, SHE, SHISA9, SLC14A2,
SLC22A25, SLC27A1, SLC27A5, SLC35E3, SPATA6L, SRD5A1, STRC, SZT2, TCAF2, TCF23, TEX35, TIGD1, TMEM212, TMEM213, TOGARAM2, TPH2, TPRXL, TRAPPC3L, TRIM73, TSLIG3C, TSPAN10, TTC7B, UNC13C, USHBP1, USP32P1,
WDR97, WFDC1, WTIP, YWHAQP5, ZBTB8A, ZBTB8B, ZC3H11D, ZDHHC15, ZNF19, ZNF233, ZNF280D, ZNF382, ZNF385C, ZNF471, ZNF556, ZNF557, ZNF670-ZNF695, ZNF674, ZNF70, ZNF713, ZNF785, ZNF793, ZNF814, ZNF891, ZNF99
